salmonellosis
Xenopus tropicalis, Alliance of Genome Resources disease annotations

A primary bacterial infectious disease caused by the bacteria of the genus Salmonella. It has symptoms diarrhea, fever, vomiting, and abdominal cramps 12 to 72 hours after infection. In most cases, the illness lasts four to seven days, and most people recover without treatment.

Identifier: DOID:0060859
Synonyms: salmonella infection; salmonella infections
Parent terms: is a primary bacterial infectious disease; is a Enterobacteriaceae Infections
Child terms with annotated genes: typhoid fever (4)
Evidence codes: IEA electronic annotation

Associated genes (1):
- il12b (interleukin 12B): implicated via orthology, IEA based on IL12B (Hsa)

Further genes annotated to more specific terms (4):
cftr, mhc2-dab, tnf, lta
